# Hyperornithinemia-hyperammonemia-homocitrullinuria syndrome

Organism: Homo sapiens
Source: Orphanet rare diseases and associated genes

A rare, genetic disorder of urea cycle metabolism characterized by either a neonatal-onset with manifestations of lethargy, poor feeding, vomiting and tachypnea or, more commonly, presentations in infancy, childhood or adulthood with chronic neurocognitive deficits, acute encephalopathy and/or coagulation defects or other chronic liver dysfunction.

Associated genes (1):
- SLC25A15 (solute carrier family 25 member 15): disease-causing germline mutation(s) (loss of function), PMID:22649802

Identifier: ORPHA:415
Parent terms: is a Disorder of urea cycle metabolism and ammonia detoxification; is a Neurometabolic disease; is a Rare syndromic intellectual disability without multiple congenital anomalies/dysmorphic syndrome
